Experiment (factor, cell type, genome): YY1 K562 HG19
Species: Homo sapiens
Database: ChEA3, ENCODE ChIP-seq library
Content: genes bound by the factor in one ENCODE ChIP-seq experiment

Putative targets (2327):
AAGAB, AARS2, ABCB7, ABCB8, ABCD3, ABCF3, ABHD1, ABHD10, ABHD11, ABHD12, ABHD13, ABHD5, ABL2, ABRAXAS2, ABT1, ACADS, ACBD3, ACO2, ACOT13, ACOX3, ACP1, ACP2, ACTN4, ACTR2, ACTR3,
ACTR3B, ACTR5, ACTR8, ADAT2, ADH5, ADO, ADPRS, AEBP2, AFG1L, AFG3L2, AFMID, AFTPH, AGFG1, AGPS, AHCYL1, AHCYL2, AIG1, AIP, AK9, AKAP10, AKAP9, AKIRIN1, AKIRIN2, AKR1E2, ALDH6A1,
ALG1, ALG11, ALG12, ALG5, ALG8, ALKBH1, ALKBH4, ALKBH8, ALYREF, AMD1, ANAPC1, ANAPC11, ANAPC2, ANAPC7, ANGEL2, ANKFY1, ANKMY2, ANKRD13C, ANKRD13C-DT, ANP32E, ANXA7, AP1G1, AP2B1, AP2M1, AP3B1,
AP3D1, AP4B1, AP5Z1, APBB1, APBB3, APC, APOOL, APRT, ARAF, ARCN1, ARF1, ARF4, ARFGAP1, ARFGEF1, ARFGEF2, ARGLU1, ARHGAP19, ARHGAP19-SLIT1, ARHGAP33, ARHGAP5, ARHGAP5-AS1, ARHGDIA, ARID4B, ARL16, ARL6IP5,
ARL8B, ARNT, ARPP19, ARRDC2, ARV1, ASB1, ASH1L, ASH2L, ASPSCR1, ASTE1, ASXL1, ASXL2, ATE1, ATF1, ATF6B, ATG14, ATG16L2, ATG4B, ATG4D, ATMIN, ATP13A1, ATP5F1B, ATP5F1E, ATP5IF1, ATP5MC1,
ATP5ME, ATP5MF, ATP5MF-PTCD1, ATP5PO, ATP6AP1, ATP6V0A1, ATP6V1G1, ATP9B, ATPAF1, ATPAF2, ATRIP, ATRX, ATXN1L, ATXN7L1, ATXN7L2, AUH, AUP1, AURKAIP1, B3GALT6, B4GALT7, B9D2, BABAM1, BAG4, BAG5, BANP,
BAX, BAZ1B, BBS1, BBS4, BBS9, BCAS2, BCAS4, BCAT2, BCCIP, BCDIN3D, BCKDHA, BCKDHB, BCL2L13, BCL7A, BCL7B, BCLAF1, BDNF-AS, BDP1, BEND6, BET1, BICD1, BIRC5, BLCAP, BLOC1S1, BLOC1S5,
BLOC1S5-TXNDC5, BLTP3A, BLTP3B, BLZF1, BMI1, BMS1P4, BNIP1, BOLA1, BOLA3, BOLA3-DT, BOP1, BPHL, BPTF, BRAF, BRCC3, BRD8, BRIX1, BRK1, BRMS1, BRPF3, BRWD1, BSCL2, BSDC1, BTBD2, BTBD7,
BTF3, BTG1, BTRC, BUB1B, BUB3, BUD13, BUD23, BZW2, C2CD5, CAB39L, CACYBP, CALM1, CALR3, CAMLG, CAMTA2, CAND2, CAPZA1, CAPZA2, CARD8, CARS1, CASC2, CASC3, CASD1, CBX5, CCAR1,
CCAR2, CCDC107, CCDC117, CCDC12, CCDC121, CCDC124, CCDC150, CCDC157, CCDC163, CCDC167, CCDC25, CCDC40, CCDC43, CCDC47, CCDC6, CCDC69, CCDC7, CCDC71, CCDC71L, CCDC8, CCDC86, CCDC88A, CCDC90B, CCM2, CCNK,
CCNL2, CCNT2, CCP110, CCT6A, CCT6A2P, CCT6A3P, CCT6B, CD2BP2, CDC23, CDC26, CDC27, CDC37, CDC37L1, CDC42SE2, CDC73, CDK2AP1, CDK5RAP2, CDK7, CDKAL1, CDKL3, CDKN1B, CDKN2AIP, CDS2, CEBPZ, CELSR3,
CENPC, CENPK, CENPL, CENPO, CENPU, CEP126, CEP135, CEP20, CEP350, CEP43, CEP72, CGGBP1, CHCHD1, CHCHD10, CHCHD5, CHCHD7, CHD2, CHD4, CHD8, CHFR, CHIC1, CHIC2, CHM, CHMP6, CHN1,
CHRAC1, CHTF8, CHTOP, CIAO1, CIAO3, CIAPIN1, CIPC, CLASP2, CLCN6, CLCN7, CLK4, CLN3, CLNS1A, CLPB, CLPP, CLYBL, CMC4, CNNM2, CNNM3, CNNM4, CNOT1, CNOT2, CNOT3, CNOT4, CNOT6,
CNOT9, CNTD1, COA3, COA7, COG1, COG2, COG8, COIL, COMMD1, COMMD10, COMMD2, COMMD3, COMMD3-BMI1, COMMD9, COMT, COPA, COPE, COPS2, COPS3, COPS4, COPS5, COPS6, COPS7B, COPZ1, COQ5,
COQ9, COX10, COX16, COX19, COX20, COX5A, COX6A1, COX7A2, COX7B, COX8A, CPNE1, CPSF2, CPSF4, CPSF7, CRADD, CRAMP1, CRBN, CREBL2, CRK, CRKL, CRLS1, CRTC1, CRYL1, CRYZ, CSNK1A1P1,
CSNK1D, CSNK2A1, CSTF1, CSTF2, CSTF2T, CSTF3, CTC1, CTDNEP1, CTIF, CTNNB1, CTNS, CUEDC2, CUL1, CUL3, CUX1, CWC15, CWC22, CWC27, CWF19L2, CYB561A3, CYFIP2, CYLD, DARS2, DBNL, DBT,
DCAF15, DCAF6, DCAKD, DCP1A, DCP1B, DCTN3, DCTN4, DCTN6, DDA1, DDX17, DDX20, DDX23, DDX39A, DDX3X, DDX46, DDX47, DDX49, DDX51, DDX52, DDX54, DDX55, DDX6, DEAF1, DEDD, DEF6,
DENND10, DENND10P1, DENND1A, DENND4A, DENND6B, DEPTOR, DESI2, DET1, DGAT1, DGCR2, DGKD, DHFR, DHPS, DHX15, DHX35, DHX36, DHX38, DHX8, DHX9, DICER1, DIDO1, DIPK1A, DKC1, DLG5, DMAC2,
DMAP1, DMWD, DNAAF5, DNAJA3, DNAJC11, DNAJC13, DNAJC17, DNAJC30, DNAJC8, DNLZ, DNM1L, DNTTIP1, DNTTIP2, DOCK4, DOCK8, DOLK, DOLPP1, DOT1L, DPAGT1, DPCD, DPF3, DPH1, DPM1, DPP9, DPY19L4,
DSCR8, DSG2, DSTYK, DTL, DTWD2, DTYMK, DUS1L, DUS2, DUS4L, DUSP11, DUSP12, DUSP3, DUT, DYNC1LI2, DYNC2I1, DYNC2I2, DYNLT1, DYRK1B, E2F3, E2F4, E2F6, E4F1, ECE2, ECH1, ECI1,
ECSIT, EDF1, EEF1A1, EEF1G, EFHC1, EFTUD2, EHD3, EHMT1, EID1, EIF1B-AS1, EIF2A, EIF2AK3, EIF2B1, EIF2B3, EIF2B4, EIF2D, EIF2S3, EIF3B, EIF3E, EIF3F, EIF3H, EIF4A1, EIF4B, EIF4E2, EIF4G1,
EIF4G3, EIF4H, EIF5, EIF5A, ELAVL1, ELF1, ELL, ELOA, ELP4, EMC1, EMC2, EMC6, EME1, EME2, EMG1, ENDOD1, ENGASE, ENOSF1, ENSA, ENTPD3-AS1, ENTPD5, ENTREP3, EP300, EPC2, EPHX2,
EPM2AIP1, EPN1, EPS15L1, ERAL1, ERCC4, ERCC6L2-AS1, ERCC8, ERGIC2, ERI2, ERI3, ERMAP, ERP29, ESCO1, ETAA1, EXD2, EXOC2, EXOC4, EXOC6B, EXOC7, EXOSC1, EXOSC10, EXOSC2, EXOSC3, EXOSC4, EXOSC7,
EXOSC9, EXTL3, EZH2, EZR, FAF2, FAM120A, FAM161B, FAM193B, FAM204A, FAM234A, FAM234B, FAM32A, FAM3A, FAM76A, FAM86C1P, FAM86C2P, FAM86EP, FAM86FP, FAM86HP, FANCA, FANCD2, FARSA, FASN, FASTK, FASTKD1,
FASTKD2, FASTKD4, FAU, FBXL18, FBXL3, FBXL5, FBXL9P, FBXO21, FBXO22, FBXO28, FBXO3, FBXO31, FBXO36, FBXO38, FBXO4, FBXO42, FBXO45, FBXW4, FDX2, FDXACB1, FECH, FEM1A, FEN1, FGF14-IT1, FHIP1B,
FHIP2B, FHIT, FIG4, FIZ1, FKBP3, FKRP, FLYWCH1, FN3KRP, FNDC3A, FNDC3B, FNIP2, FNTA, FOXK1, FOXRED1, FRA10AC1, FRG1, FRG1BP, FTO, FUBP1, FUZ, FYCO1, FZR1, GABPB2, GADD45GIP1, GANAB,
GARIN5A, GART, GATAD1, GATB, GATC, GATD1, GCFC2, GCN1, GDAP1, GDE1, GDI2, GEMIN7, GEMIN8P4, GET3, GET4, GFER, GGCX, GGPS1, GHITM, GIN1, GIT2, GLG1, GLIPR1L2, GLMN, GLO1,
GLOD4, GLRX3, GLT8D1, GLYCTK, GLYR1, GMEB2, GNAL, GNB1L, GNPAT, GNPTAB, GNPTG, GOLGA4, GOLPH3, GON4L, GOPC, GOSR1, GPATCH3, GPATCH4, GPBP1L1, GPKOW, GPR160, GPR176, GRAMD1C, GRIPAP1, GRK3,
GRPEL1, GRSF1, GRWD1, GTF2A1, GTF2B, GTF2E1, GTF2H1, GTF2H3, GTF2I, GTF3C6, GTPBP1, GTPBP8, GTSE1, GUSB, GUSBP11, H2BC4, H3-3A, H3P6, H4C8, HADHA, HADHB, HASPIN, HAUS2, HAUS8, HBP1,
HCFC1, HCFC2, HDAC1, HDAC5, HDLBP, HEATR5A, HEATR6, HELQ, HELZ, HEMK1, HERPUD1, HEXIM1, HGS, HIBADH, HIF1AN, HIGD2B, HINT2, HINT3, HIPK1, HIPK3, HIRA, HLCS, HM13, HMBOX1, HMGB1,
HMGCL, HMGXB4, HNRNPC, HNRNPD, HNRNPH1, HNRNPM, HNRNPR, HOOK2, HP1BP3, HPS1, HPS4, HSD11B1L, HSD17B10, HSD17B4, HSF1, HSP90AA1, HSPA4, HSPA9, HTATSF1, HTT, HTT-AS, IBA57, IBTK, ICE2, ICMT,
IDH3B, IDH3G, IER2, IFI35, IFNGR2, IFRD2, IFT122, IFT70A, IFT70B, IFT80, IGHMBP2, IK, IKZF3, IKZF5, IL4I1, ILF2, ILF3, IMMP1L, ING3, ING4, ING5, INKA2, INO80, INO80B, INO80B-WBP1,
INPP5A, INPP5B, INTS3, INTS4, INTS6L, INTS8, INTS9, INTU, INVS, IP6K1, IPO11, IPO8, IPO9, IPPK, IQCH, IRAK1, IRAK1BP1, IREB2, ISCA2, ISCU, ISOC1, IST1, ISY1, ISY1-RAB43, ITFG1,
ITGB1BP1, ITPR1, ITSN2, IWS1, JMJD6, JMJD8, JPX, JTB, KAT6A, KAT6B, KAT7, KAT8, KBTBD4, KBTBD8, KCTD2, KCTD5, KDM2A, KDM4D, KDM7A, KHDC4, KIAA0319L, KIAA1143, KIAA1328, KIDINS220, KIF13A,
KIF15, KIF16B, KIF18A, KIF20B, KIF22, KIF9, KLC1, KLC4, KLHL11, KLHL18, KLHL26, KLHL36, KLHL42, KLLN, KMT2A, KMT2B, KNL1, KPNA5, KPNA6, KPTN, KRABD4, KRCC1, KRI1, KRR1, KTI12,
KXD1, KYAT1, KYAT3, L3MBTL2, LACTB2, LAMTOR5, LARS2, LCORL, LEMD2, LENG1, LEO1, LEPR, LETM1, LETMD1, LGALS8-AS1, LHPP, LIG4, LIMK2, LIN52, LIN7C, LINC00200, LINC00467, LINC01446, LINS1, LITATS1,
LLPH, LMAN1, LMAN2, LMAN2L, LMNB2, LMTK2, LONP1, LRCH3, LRGUK, LRIG2, LRP6, LRPAP1, LRPPRC, LRRC27, LRRC40, LRRC41, LRRC47, LRRC57, LRRC59, LRRC8A, LRRC8B, LRSAM1, LRWD1, LSG1, LSM1,
LSM14A, LSM14B, LSM3, LSM7, LTBR, LUC7L3, LYPLA2, LYPLAL1, LYRM4, LYRM7, LYSMD1, LZTR1, MAEA, MAGEC1, MAGEC2, MAGOHB, MAGT1, MAML1, MAN1B1, MAP1LC3B, MAP1S, MAP2K4, MAP2K5, MAP2K7, MAP3K4,
MAP4K3, MAPK1, MAPK14, MAPK6, MAPK8IP3, MARCHF6, MARCHF7, MARK3, MAU2, MBD2, MBD4, MCEE, MCM10, MCM2, MCM4, MCM5, MCMBP, MCPH1, MCU, MDM4, MEAF6, MECP2, MED1, MED12, MED15,
MED16, MED18, MED21, MED22, MED23, MED24, MED25, MED27, MED28, MED29, MED4, MED9, MESD, METAP1, METAP1D, METTL1, METTL15, METTL16, METTL22, METTL23, METTL2A, METTL2B, METTL3, MFN1, MFSD2B,
MIA3, MICU1, MICU2, MIER2, MIGA1, MINDY2, MINDY4, MIOS, MIPEP, MIR1181, MIR1281, MIR2110, MIR320A, MIR3655, MIR3661, MIR423, MIR4522, MIR4674, MIR632, MIR718, MIR933, MIS18A, MIX23, MKKS, MLH1,
MLX, MLXIPL, MMACHC, MMADHC, MNT, MOCS3, MOK, MON2, MORC3, MORN1, MPDU1, MPHOSPH10, MPI, MPZL3, MRFAP1, MRFAP1L1, MRM2, MRM3, MRPL1, MRPL10, MRPL11, MRPL15, MRPL19, MRPL2, MRPL20,
MRPL21, MRPL22, MRPL23, MRPL24, MRPL27, MRPL3, MRPL32, MRPL35, MRPL36, MRPL37, MRPL39, MRPL40, MRPL42, MRPL44, MRPL45, MRPL45P2, MRPL46, MRPL47, MRPL48, MRPL49, MRPL50, MRPL51, MRPL52, MRPL53, MRPL58,
MRPL9, MRPS10, MRPS11, MRPS12, MRPS14, MRPS15, MRPS18A, MRPS18C, MRPS2, MRPS22, MRPS24, MRPS27, MRPS28, MRPS30, MRPS31, MRPS34, MRPS35, MRPS7, MRPS9, MRTO4, MTCH1, MTCH2, MTCP1, MTDH, MTERF1,
MTERF4, MTF2, MTHFD2L, MTHFR, MTIF2, MTMR1, MTMR2, MTMR3, MTMR8, MTO1, MUTYH, MVB12A, MYL6, MYLK-AS1, MYO19, MYSM1, MZT2B, N4BP1, N4BP2L2, N4BP3, NAA15, NAA16, NAA25, NAA35, NAA50,
NABP2, NACC1, NAE1, NAGPA, NAP1L4, NAPB, NARF, NARS1, NAT9, NBAS, NBEAL2, NCAPH2, NCBP2, NCDN, NCKAP1L, NCOA2, NCOA3, NCOA5, NCOA6, NCOR1, NCSTN, NDFIP1, NDOR1, NDRG3, NDUFA10,
NDUFA12, NDUFA13, NDUFA2, NDUFA3, NDUFA5, NDUFA7, NDUFA9, NDUFAB1, NDUFAF1, NDUFAF2, NDUFB1, NDUFB5, NDUFB9, NDUFS1, NDUFS3, NDUFS4, NDUFS6, NDUFS7, NDUFS8, NDUFV2, NDUFV3, NECAP1, NEK4, NELFA, NELFB,
NELFCD, NEMP1, NET1, NEURL2, NEURL4, NF1, NFATC2IP, NFE2, NFKBIB, NFYA, NGDN, NICN1, NIFK, NIP7, NIPBL, NIPSNAP2, NISCH, NIT1, NKIRAS2, NLE1, NME7, NMT1, NOB1, NOC2L, NOC4L,
NOL10, NOL11, NOL9, NOLC1, NOM1, NOP53, NOP58, NOSIP, NPM3, NRF1, NSL1, NSRP1, NT5DC1, NTHL1, NUCKS1, NUDCD3, NUDT1, NUDT13, NUDT16, NUDT16L1, NUDT19, NUDT21, NUDT3, NUDT5, NUFIP1,
NUFIP2, NUP133, NUP153, NUP160, NUP188, NUP35, NUP50, NUP88, NUS1, NUSAP1, NUTF2, NXF1, OAZ1, OGFOD2, OGT, OIP5, OIP5-AS1, OMA1, OPA1, OPA3, ORC1, ORMDL3, OSBPL11, OTUD3, OVCA2,
PAFAH2, PAK2, PAK4, PANK4, PAPOLA, PAPOLG, PARL, PARP1, PARP2, PCBD2, PCCA, PCCB, PCED1A, PCF11, PCGF1, PCGF2, PCID2, PCIF1, PCM1, PCNP, PCNX1, PDCD2, PDCD2L, PDCD6, PDF,
PDHB, PDLIM5, PDPK1, PDS5B, PDSS2, PEMT, PEPD, PET117, PEX10, PEX14, PEX19, PEX26, PEX7, PFDN1, PFDN2, PFDN4, PFDN5, PGD, PGGT1B, PGLS, PGM2, PGS1, PHACTR4, PHAX, PHB2,
PHC3, PHF2, PHIP, PHKB, PI4KA, PIAS1, PIAS2, PIAS3, PIAS4, PICK1, PIGA, PIGG, PIGK, PIGT, PIGU, PIGV, PIK3C3, PIKFYVE, PIN1, PIP4K2B, PKD2, PKD2L2, PKN2, PLA2G6, PLAA,
PLAAT3, PLAGL2, PLD3, PLEKHM3, PLOD3, PLPBP, PMF1, PMF1-BGLAP, PMPCA, PMPCB, PMS2P4, PNKD, PNN, PNPLA6, PNPT1, PNRC2, POFUT1, POFUT2, POFUT3, POFUT4, POGLUT1, POLB, POLD3, POLDIP2, POLDIP3,
POLE2, POLE4, POLG2, POLK, POLL, POLQ, POLR1A, POLR1C, POLR1E, POLR1F, POLR2D, POLR2M, POLR3D, POLR3E, PON2, POT1, POU2F1, PPA1, PPA2, PPARGC1B, PPCS, PPIE, PPM1B, PPP1CA, PPP1CB,
PPP1CC, PPP1R12B, PPP1R15A, PPP1R15B, PPP1R21, PPP1R3F, PPP1R7, PPP1R8, PPP2R1B, PPP2R2A, PPP2R3C, PPP3CB, PPP3CC, PPP4R1L, PPP4R2, PPP4R3A, PPP4R3B, PPP6R2, PPP6R3, PPTC7, PPWD1, PRCC, PRDM10, PRDM10-DT, PRDM2,
PRDM4, PRDX3, PREB, PRELID1, PREPL, PRKAB2, PRKAR2B, PRKCB, PRKCSH, PRKDC, PRKRIP1, PRMT1, PRMT5, PRMT7, PRORSD1P, PRP4K, PRPF38A, PRPF4, PRPF8, PRPSAP1, PRR14, PRRC1, PRRC2C, PRXL2A, PRXL2B,
PSKH1, PSMA2, PSMA3-AS1, PSMA4, PSMB1, PSMB4, PSMB7, PSMC1, PSMC5, PSMC6, PSMD1, PSMD11, PSMD12, PSMD4, PSMD5, PSMD8, PSMD9, PSMG1, PSPC1, PSPH, PTAR1, PTBP1, PTCD1, PTCD2, PTCD3,
PTDSS2, PTEN, PTPMT1, PTPN1, PTPN18, PTPN23, PTPN4, PTRH1, PTRHD1, PUDP, PUF60, PUM1, PURA, PURB, PWP1, PXK, PYCR3, PYGO2, QARS, QRICH1, QRSL1, QSOX2, QTRT1, QTRT2, R3HDM4,
RAB1A, RAB1B, RAB21, RAB22A, RAB24, RAB28, RAB3GAP1, RAB6A, RAB7A, RABAC1, RABEP2, RABL3, RAC1, RACGAP1, RACK1, RAD1, RAD17, RAD21-AS1, RAD23A, RAD23B, RAD52, RAD9B, RALGAPA1, RAN, RANBP10,
RANBP6, RASA2, RAVER1, RBAK, RBBP6, RBM12, RBM12B, RBM14, RBM14-RBM4, RBM15, RBM15B, RBM17, RBM18, RBM19, RBM23, RBM25, RBM26-AS1, RBM28, RBM39, RBM4, RBM48, RBM4B, RBM8A, RBMXL1, RBPJ,
RBSN, RBX1, RCAN1, RCC1L, RCE1, RCHY1, RCOR3, RDH11, RECQL5, REEP5, RELCH, REPS1, RER1, REXO1, RFC2, RFFL, RFT1, RFX1, RHBDD2, RHBDD3, RHOT2, RICTOR, RING1, RIT1, RLF,
RLIM, RMDN3, RMI2, RNF114, RNF115, RNF126, RNF139, RNF169, RNF181, RNF2, RNF25, RNF26, RNPEP, RNU11, RNU4ATAC, RP9, RPA2, RPAIN, RPAP1, RPAP2, RPE, RPF2, RPGRIP1L, RPL10, RPL11,
RPL12, RPL13, RPL13A, RPL13AP5, RPL14, RPL18A, RPL21, RPL21P28, RPL22, RPL23A, RPL24, RPL26, RPL27, RPL3, RPL30, RPL32, RPL34, RPL35, RPL35A, RPL36, RPL36AL, RPL37, RPL37A, RPL4, RPL41,
RPL5, RPL7A, RPL7L1, RPLP0, RPN1, RPPH1, RPRD1A, RPS11, RPS13, RPS14, RPS15, RPS15A, RPS19, RPS19BP1, RPS25, RPS26, RPS27, RPS28, RPS3, RPS3A, RPS6KA4, RPS6KB1, RPS6KB2, RPS7, RPS8,
RPSA, RPSA2, RPUSD4, RRAGA, RRBP1, RRM1, RRN3, RRP15, RRP36, RRP7A, RRP7BP, RSAD1, RSBN1, RSBN1L, RSL1D1, RSPH14, RSPRY1, RTN4IP1, RUFY1, RUVBL2, RWDD1, RWDD3, S100A13, S100PBP, SACM1L,
SAE1, SAFB, SAFB2, SAMD15, SAMM50, SAP18, SAP30BP, SAR1B, SARNP, SART3, SASS6, SAXO6, SBDSP1, SBF1, SBF2, SBNO2, SCAF1, SCAF4, SCAP, SCARB1, SCARNA2, SCFD1, SCMH1, SCML2, SCN8A,
SCNM1, SCYL3, SDF2, SDF4, SDHAF2, SDHAP3, SDHB, SDHC, SDHD, SEC16A, SEC22B, SEC23A, SEC23B, SEC23IP, SEC24C, SEC31A, SEC61A1, SEC61B, SEC62, SECISBP2L, SELENOO, SELENOT, SENP5, SEPTIN11, SEPTIN8,
SERHL2, SERP1, SETD4, SETDB1, SF1, SF3A1, SF3A3, SF3B1, SF3B2, SF3B3, SFR1, SFSWAP, SFXN5, SGTA, SHCBP1, SIAH1, SIK3, SIN3B, SIRAL1, SIRT1, SIRT2, SIRT3, SIRT6, SKAP2, SKIC8,
SLAIN2, SLC10A7, SLC17A5, SLC20A1, SLC25A37, SLC25A44, SLC25A46, SLC25A53, SLC30A6, SLC35A2, SLC35A4, SLC35B2, SLC36A1, SLC39A3, SLC39A9, SLC4A2, SLC52A2, SLC5A6, SLC68A1, SLC71A1, SLC7A5P2, SLC7A6OS, SLIRP, SLTM, SMARCC1,
SMARCD1, SMC2, SMC3, SMC4, SMCHD1, SMCR8, SMG5, SMG6, SMG7, SMG8, SMG9, SMPD2, SMS, SMURF2, SMYD5, SNAP25, SNAPC3, SNAPIN, SND1, SNHG1, SNHG5, SNHG7, SNHG9, SNORD12C, SNORD25,
SNORD55, SNRNP40, SNRPD1, SNRPE, SNRPF, SNW1, SNX13, SNX17, SNX18, SNX27, SNX5, SNX6, SNX8, SOCS4, SOCS5, SON, SP100, SP4, SPAG5, SPAG5-AS1, SPAG7, SPATA24, SPATA4, SPC24, SPC25,
SPCS2, SPEF1, SPG11, SPG7, SPHK2, SPNS1, SPPL2B, SPPL3, SPTLC1, SREBF2, SRP68, SRP72, SRP9, SRPRA, SRRD, SRRM2, SRSF1, SRSF11, SRSF3, SSBP1, SSNA1, SSR1, ST20, ST3GAL3, ST7L,
STAG1, STAG3L4, STAMBP, STARD7, STAU2, STEAP1, STK11, STK36, STRADB, STRIP1, STT3B, STX10, STX16, STX16-NPEPL1, STX18, STXBP2, STXBP3, SUCLA2, SUCLG2, SUGT1, SUGT1P1, SUMF1, SUMO2, SUPT3H, SUPT4H1,
SUPT5H, SUPT6H, SURF1, SURF2, SURF6, SUV39H1, SUV39H2, SVBP, SYF2, SYMPK, SYNRG, SYP, SYPL1, TAB1, TAB3, TACO1, TAF11, TAF12, TAF1D, TAF2, TAF3, TAF4B, TAF5, TAF8, TAF9B,
TANGO6, TAOK2, TAPBPL, TAPT1, TAPT1-AS1, TARDBP, TASOR, TATDN1, TATDN3, TBC1D14, TBC1D15, TBC1D2, TBC1D22B, TBC1D23, TBCC, TBL3, TBP, TCEA1, TCEANC, TCERG1, TCF12, TCP11L1, TCTN2, TDP2, TDRD7,
TEFM, TEKT4P2, TERF1, TERF2, TET2, TEX9, TFB1M, TFCP2, TFIP11, THAP1, THAP2, THAP3, THAP4, THAP6, THAP7, THAP7-AS1, THOC1, THOC2, THSD1P1, THUMPD2, TIA1, TIGD7, TIMCC, TIMM17A, TIMM22,
TIMM44, TIMM8B, TJAP1, TK1, TM9SF2, TMA7, TMBIM4, TMCO6, TMED10, TMED9, TMEM101, TMEM116, TMEM126A, TMEM126B, TMEM128, TMEM129, TMEM131, TMEM134, TMEM135, TMEM168, TMEM170A, TMEM179B, TMEM183A, TMEM183BP, TMEM203,
TMEM208, TMEM209, TMEM222, TMEM223, TMEM272, TMEM35B, TMEM39A, TMEM39B, TMEM41A, TMEM67, TMEM69, TMEM79, TMEM87A, TMEM94, TMPO, TMX1, TMX2, TMX2-CTNND1, TNKS, TNKS2, TNPO1, TNRC6A, TOGARAM1, TOLLIP, TOMM22,
TOMM40L, TOMM7, TOP3A, TOPBP1, TOR1A, TOR1AIP1, TOR1B, TP53, TP53BP1, TPD52L2, TPGS1, TPGS2, TPI1, TPK1, TPMT, TPR, TPRN, TRABD, TRAF4, TRAK2, TRAP1, TRAPPC2L, TRAPPC3, TRAPPC4, TRIAP1,
TRIM23, TRIM33, TRIM59, TRIM65, TRIP11, TRIP4, TRIT1, TRMT1, TRMT11, TRMT13, TRMT2A, TRMT44, TRMT61B, TRNAU1AP, TROAP, TRPC4AP, TRUB1, TSC1, TSC2, TSFM, TSLIG3C, TSNARE1, TSPAN17, TSR1, TSR2,
TTC1, TTC13, TTC21B, TTC27, TTC31, TTC33, TTC38, TTC5, TTC8, TTLL11, TUBB4B, TUBGCP3, TUBGCP5, TUFM, TUT1, TUT4, TVP23B, TWF1, TXN, TXNDC11, TXNRD2, TYW1, TYW2, TYW3, TYW5,
U2AF1, U2AF1L4, UBA3, UBA52, UBA6, UBAC2-AS1, UBALD1, UBAP1, UBE2E1, UBE2G1, UBE2J2, UBE2O, UBE2Q1, UBE2Q2, UBE2Q2P1, UBE2V2, UBE2W, UBE2Z, UBE3A, UBE3B, UBE3C, UBE4B, UBFD1, UBIAD1, UBL3,
UBN2, UBR1, UBR2, UBR4, UBR5, UBXN1, UBXN2A, UBXN2B, UBXN4, UBXN7, UCHL5, UCKL1, UFL1, UFSP2, UGGT1, UHRF2, UMPS, UNC13A, UPF3B, UQCR10, UQCRB, UQCRC1, UQCRC2, UQCRFS1, URGCP-MRPS24,
URM1, UROD, USE1, USF1, USP1, USP10, USP15, USP21, USP24, USP25, USP4, USP5, USP6NL, UTP20, UTP4, VAC14, VAMP2, VBP1, VCPIP1, VCPKMT, VEZF1, VEZT, VIRMA, VMA12, VPS11,
VPS13D, VPS16, VPS25, VPS28, VPS29, VPS33A, VPS36, VPS41, VPS50, VPS72, VPS8, VTA1, VTRNA1-2, WAC, WAPL, WARS2, WASF2, WASHC2A, WASHC2C, WASHC4, WASL, WBP11, WDFY1, WDFY3, WDR18,
WDR20, WDR24, WDR33, WDR37, WDR4, WDR48, WDR53, WDR7, WDR82, WDR90, WFDC3, WIPF2, WIZ, WRAP73, WRNIP1, WSB1, WTAP, XAB2, XBP1, XIAP, XIST, XPA, XPC, XPO1, XPO4,
XPO7, XRRA1, XXYLT1, YAF2, YARS2, YBX3, YIF1A, YIPF2, YIPF3, YME1L1, YPEL1, YTHDC1, YTHDC2, YTHDF1, YTHDF3, ZBED5, ZBTB11, ZBTB17, ZBTB40, ZC3H11A, ZC3H12A, ZC3H18, ZC3H6, ZC3HC1, ZCCHC10,
ZCCHC3, ZCCHC4, ZDHHC12, ZDHHC17, ZDHHC3, ZFAND1, ZFAND3, ZFAT, ZFC3H1, ZFP37, ZFYVE1, ZFYVE26, ZMAT1, ZMAT2, ZMAT5, ZMYM4, ZMYND8, ZNF121, ZNF132, ZNF134, ZNF148, ZNF154, ZNF17, ZNF175, ZNF18,
ZNF180, ZNF182, ZNF197, ZNF2, ZNF207, ZNF226, ZNF227, ZNF230, ZNF25, ZNF254, ZNF260, ZNF264, ZNF271P, ZNF276, ZNF277, ZNF282, ZNF285, ZNF292, ZNF300, ZNF300P1, ZNF317, ZNF324B, ZNF326, ZNF329, ZNF331,
ZNF335, ZNF337, ZNF341, ZNF346, ZNF35, ZNF350, ZNF358, ZNF398, ZNF408, ZNF414, ZNF418, ZNF425, ZNF429, ZNF43, ZNF440, ZNF444, ZNF484, ZNF507, ZNF517, ZNF527, ZNF544, ZNF551, ZNF559-ZNF177, ZNF561, ZNF562,
ZNF565, ZNF573, ZNF582, ZNF585A, ZNF585B, ZNF586, ZNF587, ZNF592, ZNF594, ZNF605, ZNF614, ZNF615, ZNF621, ZNF624, ZNF630, ZNF649, ZNF655, ZNF671, ZNF675, ZNF689, ZNF7, ZNF74, ZNF747, ZNF76, ZNF764,
ZNF766, ZNF776, ZNF784, ZNF785, ZNF8, ZNF81, ZNF814, ZNF815P, ZNF821, ZNF830, ZNF837, ZNF839, ZNF92, ZNHIT1, ZNRD2, ZP3, ZPR1, ZRANB3, ZRSR2, ZSCAN2, ZSCAN30, ZSCAN9, ZSWIM1, ZSWIM7, ZWINT,
ZXDC, ZZZ3
